PMC2744356__F1
Homo sapiens, Harmonizome dataset PFOCR Pathway Figure Associations 2023

Toll-like receptors in skin infectious and inflammatory diseases (Pathway Figure Optical Character Recognition, )

Study: PMC2744356
Link: https://pfocr.wikipathways.org/figures/PMC2744356__F1.html
Set type: pathway

Genes (16):
- IRF3 (interferon regulatory factor 3)
- TRAF6 (TNF receptor associated factor 6)
- TLR2 (toll like receptor 2)
- TLR4 (toll like receptor 4)
- TBK1 (TANK binding kinase 1)
- IRAK4 (interleukin 1 receptor associated kinase 4)
- IRAK1 (interleukin 1 receptor associated kinase 1)
- TLR7 (toll like receptor 7)
- IRF7 (interferon regulatory factor 7)
- TLR5 (toll like receptor 5)
- TLR8 (toll like receptor 8)
- TLR1 (toll like receptor 1)
- TLR9 (toll like receptor 9)
- TLR6 (toll like receptor 6)
- MYD88 (MYD88 innate immune signal transduction adaptor)
- TLR3 (toll like receptor 3)
